Organism: Rattus norvegicus
Source: Rat Genome Database disease ontology annotations
Evidence codes: ISO sequence orthology

Genes annotated directly (1):
- Myl2 (myosin light chain 2): ISO from CTD; ISO from OMIM; ISO from ClinVar PMID:08673105; 1 more

Disease: hypertrophic cardiomyopathy 10
A familial hypertrophic cardiomyopathy that has material basis in mutation in the MYL2 gene.
Identifier: DOID:0110316
Synonyms: Cardiomyopathy, Hypertrophic, Mid-Left Ventricular Chamber Type, 2; CMH10; familial hypertrophic cardiomyopathy 10; FAMILIAL ISOLATED RESTRICTIVE CARDIOMYOPATHY
Parent terms: is a familial hypertrophic cardiomyopathy
